Organism: Homo sapiens
Source: Harmonizome dataset DISEASES Text-mining Gene-Disease Association Evidence Scores
Set type: disease
Association: gene-disease associations from automated text-mining of biomedical literature
Measurement: association by text-mining

Genes (93):
PRL, TRH, MEN1, POMC, AIP, DRD2, SST, SSTR5, IGF1, CNTN5, GHRH, BMP4, GNRH1, SNED1, TRHR, SSTR2, RWDD3, MRGPRX2, PTTG1, ESR1, KCNH7, SSTR1, VIP, PRLR, WIF1,
FGF2, SSTR3, SSTR4, GNAS, JPT2, SCG5, FGF1, CORT, INS, NGF, SHBG, KCNH6, CEBPD, GAST, EGR4, MUCL1, ZIC3, PRKAR1A, CRH, CCDC34, LIN7A, HOXD10, TP53, GAL, GHSR,
CD2BP2, WDHD1, FGF4, FSHB, PCNA, XPR1, CRNN, PTH, AVP, GHRHR, THBS1, NGFR, OXA1L, TH, SCRT1, KLK1, MUL1, BMP15, LHB, PYGM, PREB, PPY, SMAD4, THEM5, CHGA,
DDC, MED28, TGFB1, CSH1, LCK, ADCY2, MIR93, CSH2, MAP9, CHGB, ERG, CAMK2B, MRPL49, LIFR, ERBB4, GRHL1, ERBB3, RELA

Set: prolactinoma
OMIM mapping confirmed by DO. [SN]. (Human Disease Ontology, DOID_5394)
